Organism: Homo sapiens
Source: Enrichr library Rummagene kinases
Set type: gene sets mined from supplementary tables of open-access papers
Resource: https://rummagene.com/

Genes (182):
AAK1 ADD1 AHNAK AMPH ANAPC4 APP AR BAD BARD1 BCL2 BIRC5 BLM BRCA1 BUB1 BUB1B CANX CARHSP1 CASP8 CASP9 CCNB1 CDC16 CDC23 CDC25A CDC25B CDC25C
CDC27 CDC7 CDCA5 CDK7 CEP55 CHEK1 CKAP2 CLASP2 CSNK2A1 CSNK2A3 CTTN DCTN1 DCTN6 DDX3X DIAPH1 DLG1 DLGAP5 DNM1L DNM2 DNMT1 DUT E2F1 ECT2 EEF1D EFHD2
EGFR EIF4EBP1 EPN1 ERCC6L ESPL1 EZH2 FANCG FEN1 FLNA FOXK2 FOXO1 GAPVD1 GMPS H1-4 HIF1A HMGA1 HMGCS1 HMGN5 HNRNPK IL16 IREB2 IRS2 ITPR1 KAT5 KAT7
KIF11 KIF20B KIF22 KIF2C KMT2E KMT5A KRT8 LATS1 LBR LDHA LIG1 LIG3 LMNA LMNB1 MAP2K1 MAP4 MAP7 MAPK6 MCL1 MCTS1 MDM4 MEF2C MKI67 MPLKIP NAGK
NCAPG NCOA3 NDEL1 NEDD1 NIFK NME1 NOLC1 NPM1 NSFL1C NUCKS1 NUCLEOLIN NUMA1 NUP50 NUSAP1 OGFR PALLD PBK PDIA3 PDS5B PHF8 PI4KB PIK3C2A PIK3C3 PIP5K1C PITPNM1
PKN2 POLR1G PPP1CA PRC1 PRDX1 PTPN1 RANBP2 RANGAP1 RB1 RCC1 REPS2 RFC1 RGCC RPA2 RPS3 RPS6KB1 RPTOR RRM2 RUNX2 SAMHD1 SIRT1 SIRT2 SLBP SP1 SQSTM1
SREBF1 SRRM2 SSR1 STIM1 STMN1 TCOF1 TERF1 TFPT TK1 TMPO TOP1 TOP2A TOP2B TP53 TP73 TPP1 TPX2 TSC1 U2AF2 UBAP2L UBE2A UBE2I UBXN2B UGDH UNG
USP1 USP14 USP16 VIM WEE1 ZC3HC1 ZMYM3

Gene set: PMC5642581-oncotarget-08-70617-s002.xlsx-CDK1 Substrates-Hgnc Symbol CDK1
Study: PMC5642581
